# positive regulation of cortisol secretion

Organism: Homo sapiens
Source: Gene Ontology annotations
Aspect: biological process
Evidence codes: IDA direct assay; IMP mutant phenotype

Any process that activates or increases the frequency, rate or extent of the regulated release of cortisol from a cell.

Genes annotated directly (4):
- CRH (corticotropin releasing hormone): involved in, IDA PMID:18329818
- GAL (galanin and GMAP prepropeptide): involved in, IDA (occurs in cortical cell of adrenal gland) PMID:17982695
- GALR1 (galanin receptor 1): involved in, IMP (occurs in cortical cell of adrenal gland) PMID:17982695
- GHRL (ghrelin and obestatin prepropeptide): involved in, IDA PMID:12566947; IDA PMID:18329818

Identifier: GO:0051464
Synonyms: up regulation of cortisol secretion; up-regulation of cortisol secretion; upregulation of cortisol secretion
Parent terms: is a regulation of cortisol secretion; is a positive regulation of glucocorticoid secretion
Regulates: positively regulates cortisol secretion
